# GO0048147 negative regulation of fibroblast proliferation

Organism: Rattus norvegicus
Source: miEAA, miRWalk GO mature

microRNAs (8):
- rno-let-7a-5p
- rno-miR-145-5p
- rno-miR-18a-5p
- rno-miR-30a-5p
- rno-miR-30b-5p
- rno-miR-30c-5p
- rno-miR-30d-5p
- rno-miR-30e-5p
